Disease: sepiapterin reductase deficiency
Species: Rattus norvegicus
Database: Alliance of Genome Resources disease annotations
Description: A dystonia characterized by sustained muscle contractions with diurnal fluctuations, axial hypotonia, oculogyric crises, delays in motor and cognitive development and severe dopamine and serotonin deficiencies that has material basis in mutation in the SPR gene on chromosome 2p resulting in sepiapterin reductase deficiency.
Identifier: DOID:0111168
Synonyms: dopa-responsive dystonia due to sepiapterin reductase deficiency; DRD due to SRD; SPR deficiency; SRD
Parent terms: is a autosomal dominant disease; is a autosomal recessive disease; is a dystonia; is a inherited metabolic disorder; is a Psychomotor Disorders
Evidence codes: IEA electronic annotation

Associated genes (2):
- Spr (sepiapterin reductase): implicated via orthology, IEA based on SPR (Hsa)
- Spr-ps1 (sepiapterin reductase, pseudogene 1): implicated via orthology, IEA based on SPR (Hsa)
